GeneRIF Biological Term Annotations
Organism: Homo sapiens
Source: Harmonizome
Statements describing functions of genes distilled from biomedical publications

incidentaloma: BGLAP, CCND1, INS
somatoform: MC2R, TPH1
marc: MTARC1, MTARC2
moral: CLOCK, SLC6A4
calculus: IL1A, IL1B
sub: APOE, APP, ATP7A, ATP7B, PSMD9
ppe: ELANE, HNRNPL, PENK, TAC1
tyrphostin: KCNE1, KCNQ1
mucose: BDNF, PTPRK
pou4f3: GATA3, POU4F3
a18: ATM, ATR
dural: F2, F5, PDCD10
hypocalcemic: AP2S1, IL2RA, IL7R, VDR
diseaseassociation: HLA-A, HLA-B, HLA-DRB1, PRSS3P2
lipoma: CD34, CDKN2A, HMGA2, MRTFB, RB1
  A benign, usually painless, well-circumscribed lipomatous tumor composed of adipose tissue. (Experimental Factor Ontology, EFO_0000759)
p87: GJB2, PIK3R5, PIK3R6
pneumocystis: CCRL2, CXCL8, CXCR6, MRC1, SFTPD, TGFB1
streak: CTNNB1, MIXL1, PAX6, SKIL
s368: GJA1, TH
p9p14: CAPN3, VCP
sulfonamides: CA7, CA9, SFRP1
muc13: CDH17, GALNT4, MUC13
  mucin 13, cell surface associated. Epithelial mucins, such as MUC13, are a family of secreted and cell surface glycoproteins expressed by ductal and glandular epithelial tissues (Williams et al., 2001 [PubMed 11278439]).[supplied by OMIM, Jul 2008] (NCBI Entrez Gene Database, 56667)
mc4: MC1R, MC2R, MC4R
frap1: MTOR, PDGFRA
hydroxymethylbilane: HMBS, TBP, UROD
s100ca11: SMAD3, SMAD4
fusiform: ACTA2, GABBR1, GABBR2, PRKAR1A, TGFBR1, TGFBR2
sec15: EXOC6, RAB8A, STK38L
tgs: APOC3, APOL1, DRG1, ZC3H15
  Repression of transcription by altering the structure of chromatin, e.g. by conversion of large regions of DNA into an inaccessible state often called heterochromatin. (Gene Ontology, GO_0006342)
s893: AURKB, CDCA2
